Phenotype: Decreased lecithin cholesterol acyl transferase level
Species: Homo sapiens
Database: Human Phenotype Ontology gene annotations
Description: Reduced level of the enzyme lecithin cholesterol acyl transferase.
Identifier: HP:0025433
Parent terms: is a Abnormal circulating enzyme concentration or activity

Genes with this phenotype in their diseases (1):
- LCAT (lecithin-cholesterol acyltransferase): Norum disease (OMIM:245900, 1/1)
